# Kyphosis

Organism: Homo sapiens
Source: Harmonizome dataset DISEASES Text-mining Gene-Disease Association Evidence Scores 2025
Set type: disease
Association: gene-disease associations from automated text-mining of biomedical literature
Measurement: association by text-mining

Exaggerated anterior convexity of the thoracic vertebral column. (Human Phenotype Ontology, HP_0002808)

Genes (515):
GALNS, CRP, UTRN, PTH, IDUA, COL2A1, FBN1, BMP2, NF1, FGFR3, CRTAP, ZMPSTE24, TNFSF11, COL1A1, BGLAP, IGF1, COL1A2, GLB1, CKM, CHST14, FGF23, ERCC1, ACAN, SP7, ARSB,
IFITM5, SOST, B4GALT7, POLG, CKMT2, P3H1, CKMT1B, CKB, RUNX2, KL, PAX1, NPPC, TNFRSF11B, IHH, GFAP, TBX6, FLNB, ALB, GAPDH, TBPL1, PLOD1, MCAT, TGFB1, IDS, ACTB,
PAX7, MESP2, FKBP10, SOX9, MECP2, ERCC2, TNF, IMMP2L, SH3PXD2B, IL6, PLS3, AIF1, MYH14, ERCC8, ACP5, CTSK, SRD5A3, GNPTAB, PPARGC1A, TP53, DMD, XYLT2, DAG1, FBN2, COL10A1,
B3GAT3, ATXN1, CCN6, ELN, INS, COL11A2, XPA, TWNK, CDKN2A, RBFOX3, IL1B, DCN, CHRNG, SIRT6, PXDN, PXDNL, PHEX, ALPL, MTOR, RYR1, TMEM38B, CHST3, MYOG, LRP5, PLOD2,
TFAM, MYH4, PPIB, GTF2H5, SMAD9, DSE, ERCC6, WNT1, SIRT7, COL9A3, SLC39A6, MSTN, CALB1, B3GALT6, DNAH8, GUSB, ERCC3, MYH6, RIPPLY2, COL9A1, MFN2, FKBP14, SLC26A2, BUB1B, WRN,
ELP1, SLC34A1, SSPN, LMNA, TRIM63, FBXO32, MATK, SIRT1, ESR1, XYLT1, PTHLH, MYOD1, LOX, SOD1, LAMA2, TARDBP, AKT1, TNNT1, SUMF1, MSGN1, MTM1, TRAPPC2, JUN, SPP1, MYH3,
LTBP3, FGF8, CANT1, COL11A1, DYSF, IL1A, STRADA, OPA1, NAGLU, CTNNB1, CYC1, FGF18, HSPG2, NPC1, NFIX, TGFBR2, BMP1, SMAD3, GH1, SNCA, FGF3, PKD2L1, AGRN, COL12A1, OSTN,
RGS3, PTPRC, FGF9, COL5A1, FGF21, PRL, COL6A1, FGF4, CD4, BGN, MBTPS1, GDF5, SMR3A, ATP12A, GDF6, ATP4A, SERPINH1, FGF10, VRTN, RFK, POMC, SLC39A13, FAM20B, COL5A2, NPR2,
PTPN11, MTR, FGF17, TTN, GPT, EGF, FGF7, SMN2, MYL1, XRCC5, CLMP, CASP3, LEP, PIEZO2, LTBP2, HGD, LMNB1, FN1, PINK1, BMP4, FGF6, IBSP, SMN1, ATM, GNPTG,
CREB3L1, ACTA1, LETM1, FGF5, SGSH, MMP13, FGF20, NDUFS4, H3-3B, H3-4, FGF22, CHAT, SQSTM1, FGF16, H3-5, NEB, H3C13, PAPSS2, MYF5, APP, CAPN3, H3C12, IFNG, CD68, MYH2,
PRKN, SLC34A3, CTSA, ATXN7, PRNP, MAPK3, TGFBR1, MYBPC1, COMP, TP53BP1, TRPV4, CLEC3B, SOX6, MFF, FOXO3, SMAD2, ALMS1, ONECUT2, CAMK2A, SHOX, DKK1, MYH8, SOX5, NES, EXTL3,
FMOD, SHH, MAGEL2, GH2, POTEF, DNM2, SGCA, MUSK, COL9A2, QRFPR, FGF2, SUPV3L1, CYP27B1, SELENON, COL3A1, FDPS, NDUFB8, UVSSA, NKX3-2, TNFRSF11A, SIRT2, ATG5, TBP, BDNF, ADAMTS4,
CHRNA1, FOS, OXT, GDF3, PTH1R, PLEC, TH, DLL3, CHRND, MEF2C, ATXN1L, MMP9, MYOT, CYCS, HPRT1, FLNC, TRIM8, CD8A, CHRNB1, GHR, SPARC, CDKN1A, MYH7, PNPLA8, LCK,
MBTPS2, RAPSN, ACE, EMD, MAF, CD34, POLR1E, SYN1, TGFB3, HSP90AB1, FGFR1, ZNF106, SGCD, ATG7, BMP7, FKRP, FUCA1, NFATC1, SERPINF1, HES7, MMP3, SGCG, IGFBP3, FIS1, SLC35A3,
AFG3L2, SIRT3, ACVR1, RPS6KB1, DOC2A, MFN1, SOD2, SLC18A3, HSP90AA1, EMP1, MAPT, HSPA4, MEPE, GNS, SSBP1, SV2A, EXT1, FMR1, SRC, NFKB1, SYNE1, SPG7, CAV3, SOX2, TAF8,
BCS1L, CACNA1E, TAC1, PPARGC1B, APTX, NDUFA10, IL10, CSH1, UQCRC2, LBX1, SYP, RNMT, CHIT1, MEOX1, SIM1, NDUFAF4, IL17A, UCP1, ZBTB20, MSMB, ADGRG6, COL6A3, LRP6, HTT, VCP,
THY1, CSH2, ATP2A1, MYH1, LONP1, PAX6, ITGAM, SEC24D, CYP27A1, PECAM1, PPARG, TFRC, CHD7, LEMD3, TFEB, NTMT1, FOXO1, ADAMTS18, BMPR1B, BAG3, POLG2, ZBTB40, ATE1, NPC2, OTX2,
ENPP1, RPTOR, COL27A1, RIPPLY1, EDN3, POLRMT, FUS, CALM3, MAP2K1, MYC, ADAMTS2, OLIG2, TOMM20, ANKRD11, PTP4A2, RBM17, CHRD, UNCX, TMEM11, ACBD5, UBE3A, SMARCA2, MPLKIP, PVALB, BECN1,
DAO, GNAS, CDH7, FLNA, DUX4, SLN, CD3E, FGFR2, BUB3, CDH20, VDAC1, FXN, PCNT, CDKL5, NOG, ACO1, MKX, BICD2, PIK3CA, GALC, NOTCH2, NPR3, KBTBD13, ADAMTS5, ADAMTSL2,
F2, CCN2, COX4I1, SNRPN, WNT3A, PRRX1, ATRX, CACNA1A, HSPB8, VCL, TGFB2, ANK2, NDUFV1, ULK1, CALML4, SOS1, CALML5, SST, SCUBE3, LUM, BCL2, F3, SUN1, THBS2, GDNF,
LRRK1, POC5, FRG2, COL6A2, CUL4B, STAC3, ZDHHC13, ADAMTS3, PRKG2, PAX9, TERT, CSF1, PIK3CB, CALML6, MAP1LC3B
